Astro_59, allen brain
Homo sapiens, Human Reference Atlas ASCT+B tables

Located in: brain
Organ: allen brain
References: Siletti, Kimberly et al. 2022. "Transcriptomic diversity of cell types across the adult human brain." bioRxiv. https://doi.org/10.1101/2022.10.12.511898; https://doi.org/10.1101/2022.10.12.511898

Gene markers (4):
LGR6, HPSE2, ITPRID1, OBI1-AS1
